Organism: Rattus norvegicus
Source: miEAA, miRWalk GO mature

microRNAs (1):
- rno-miR-27a-3p

microRNA set: GO0007621 negative regulation of female receptivity
